Organism: Mus musculus
Source: PathWhiz, Enrichment Map gene sets
Note: members projected from human orthologs

Genes (42):
Abcc8, Abcc9, Adrb1, Atp1a1, Atp1a2, Atp1a3, Atp1b1, Atp1b2, Atp1b3, Atp2a2, Cacna1c, Cacna1g, Cacna1h, Cacna2d2, Cacnb1, Chrm2, Cyp1a2, Cyp3a16, Dlg1, Hcn4, Kcna5, Kcnd3, Kcne1, Kcne2, Kcnh2,
Kcnj11, Kcnj2, Kcnj3, Kcnj4, Kcnj5, Kcnj8, Kcnk1, Kcnq1, Prkaca, Prkar1a, Ryr2, Scn5a, Slc8a1, Snta1, Sntb1, Sntb2, Tpm2

Pathway: Lidocaine (Antiarrhythmic) Action Pathway
Identifier: PW000381
